Organism: Homo sapiens
Source: DSigDB
Evidence: text mining of abstracts

Genes named with it (2):
- HSD17B1 (hydroxysteroid 17-beta dehydrogenase 1): PMID 21494755, 20727920, 22245609, 22245609, 23183084, 23183084
- PGR (progesterone receptor): PMID 24006612, 24058200, 19898767, 23183084, 23183084

Compound: dydrogesterone
